Pathway: heroin pharmacokinetics pathway
Species: Homo sapiens
Database: Rat Genome Database Pathway Ontology annotations
Description: The pathway of processing - absorption, distribution, metabolism or elimination - of heroin. Genetic variations can result in changes in the availability of the drug.
Identifier: PW:0002559
Parent terms: is a heroin drug pathway
Evidence codes: EXP inferred from experiment

Genes annotated directly: EXP from SMPDB (4):
- OPRM1 (opioid receptor mu 1)
- CES2 (carboxylesterase 2)
- CES1 (carboxylesterase 1)
- BCHE (butyrylcholinesterase)
